# response to mitochondrial depolarisation

Organism: Canis lupus familiaris
Source: Gene Ontology annotations
Aspect: biological process
Evidence codes: IEA electronic annotation

Any process that results in a change in state or activity of a cell (in terms of movement, secretion, enzyme production, gene expression, etc.) in response to the depolarization of one or more mitochondria.

Genes annotated directly (3):
- ATG14 (autophagy related 14): involved in, IEA
- AMBRA1 (autophagy and beclin 1 regulator 1): involved in, IEA
- GPS2 (G protein pathway suppressor 2): involved in, IEA

Identifier: GO:0098780
Parent terms: is a cellular response to stress
